Gene list: Titi monkey adenovirus ECC-2011 fiber
Species: Homo sapiens
Database: Enrichr library Virus-Host PPI P-HIPSTer 2020
Set type: human proteins that interact, or are predicted to interact, with a virus or viral protein
Resource: http://phipster.org/

Genes (211):
A8MQB9, A8MYG8, ABTB1, ABTB2, ACAP1, ACAP2, ACAP3, AGAP1, AGAP2, AGAP3, ANK1, ANK2, ANK3, ANKAR, ANKDD1A, ANKDD1B, ANKEF1, ANKFY1, ANKHD1, ANKIB1, ANKK1, ANKLE2, ANKMY1, ANKMY2, ANKRA2,
ANKRD1, ANKRD10, ANKRD11, ANKRD12, ANKRD13B, ANKRD13C, ANKRD16, ANKRD17, ANKRD18A, ANKRD18B, ANKRD19P, ANKRD2, ANKRD20A1, ANKRD20A2P, ANKRD20A3P, ANKRD20A4P, ANKRD20A5P, ANKRD20A8P, ANKRD22, ANKRD23, ANKRD24, ANKRD26, ANKRD26P1, ANKRD27, ANKRD28,
ANKRD29, ANKRD30A, ANKRD30B, ANKRD30BL, ANKRD33, ANKRD33B, ANKRD34B, ANKRD35, ANKRD36, ANKRD36B, ANKRD36C, ANKRD37, ANKRD39, ANKRD42, ANKRD44, ANKRD49, ANKRD50, ANKRD52, ANKRD53, ANKRD54, ANKRD55, ANKRD6, ANKRD60, ANKRD61, ANKRD62,
ANKRD63, ANKRD65, ANKRD66, ANKRD7, ANKRD9, ANKS1A, ANKS1B, ANKS3, ANKS4B, ANKS6, ASB1, ASB10, ASB11, ASB12, ASB13, ASB14, ASB15, ASB16, ASB18, ASB2, ASB3, ASB4, ASB5, ASB6, ASB7,
ASB8, ASB9, ASPG, ASZ1, BARD1, BCOR, BCORL1, CAMTA2, CASKIN1, CASKIN2, CDKN2A, CDKN2C, CDKN2D, CLIP3, CLIP4, CLMP, CTTNBP2, CXADR, DAPK1, DGKI, DGKZ, EHMT1, EHMT2, ESPN, ESPNL,
FANK1, FEM1A, FEM1B, FEM1C, GABPB1, GABPB2, GIT2, GLS, GPANK1, HACE1, HAPLN4, HAVCR2, HECTD1, IBTK, ICOSLG, ILK, INVS, KANK2, KANK3, KANK4, KIDINS220, MIB1, MIB2, MTPN, NFKB2,
NFKBIB, NFKBID, NFKBIE, NFKBIL1, NFKBIZ, NOTCH1, NOTCH2, NOTCH3, NOTCH4, NUDT12, OSBPL1A, PLA2G6, POTEA, POTEB, POTEB2, POTEC, POTED, POTEE, POTEF, POTEG, POTEH, POTEI, POTEJ, POTEM, PPP1R12A,
PPP1R12B, PPP1R12C, PPP1R13B, PPP1R13L, PPP1R16A, PPP1R16B, PPP1R27, PSMD10, RAI14, RFXANK, RIPK4, RNASEL, SHANK1, SHANK3, SLF1, SNCAIP, SOWAHC, TANC1, TANC2, TEX14, TNKS, TNKS2, TNNI3K, TONSL, TP53BP2,
TRPA1, TRPC1, TRPC5, TRPV5, UACA, USH1G, VSIG4, VSIG8, VTCN1, ZDHHC13, ZDHHC17
